Organism: Mus musculus
Source: RegNetwork

Targets (2):
- Gad1 (glutamate decarboxylase 1)
- Nhlh1 (nescient helix loop helix 1)

Regulator: Nkx2-9 (NK2 homeobox 9)
